# negative regulation of catalytic activity

Organism: Candida tropicalis MYA-3404
Source: Gene Ontology annotations
Aspect: biological process
Evidence codes: IEA electronic annotation

Any process that stops or reduces the activity of an enzyme.

Genes annotated directly: acts upstream of or within, IEA (5):
CTRG_00157, CTRG_00161, CTRG_01009, CTRG_05182, PRB1

Further genes annotated to more specific terms (1):
CTRG_05970

Identifier: GO:0043086
Synonyms: down regulation of enzyme activity; down-regulation of enzyme activity; down-regulation of metalloenzyme activity; downregulation of enzyme activity; negative regulation of enzyme activity
Parent terms: is a negative regulation of molecular function; is a regulation of catalytic activity
Child terms with annotated genes: negative regulation of hydrolase activity (1)
